PTHLH (Homo sapiens): relations recorded in curated interaction databases

PTHLH interacts with ARRB1 (BioGRID/HPRD) [PMID 12220636]; CDK2 (HPRD) [PMID 10373465]; ELAVL1 (BioGRID) [PMID 19056930]; IL6 (HPRD) [PMID 12000745]; KLK3 (HPRD) [PMID 8753751]; KPNB1 (BIND/BioGRID/HPRD) [PMID 11401507, 12504010]; MTDH (BioGRID) [PMID 22199357]; PLK1 (IntAct/BioGRID) [PMID 19596235]; PTH (IntAct) [PMID 19674967]; PTH1R (IntAct/BioGRID/HPRD) [PMID 9108031, 19674967]; PTPN14 (IntAct) [PMID 22898364].